Organism: Bos taurus
Source: Gene Ontology annotations
Aspect: molecular function
Evidence codes: IBA biological aspect of ancestor; IEA electronic annotation

Genes annotated directly (2):
- GPR174 (G protein-coupled receptor 174): enables, IEA
- GPR31 (G protein-coupled receptor 31): enables, IBA

Further genes annotated to more specific terms (10):
- GPR3 (G protein-coupled receptor 3)
- LPAR1 (lysophosphatidic acid receptor 1)
- LPAR2 (lysophosphatidic acid receptor 2)
- LPAR3 (lysophosphatidic acid receptor 3)
- S1PR1 (sphingosine-1-phosphate receptor 1)
- S1PR2 (sphingosine-1-phosphate receptor 2)
- S1PR3 (sphingosine-1-phosphate receptor 3)
- S1PR4 (sphingosine-1-phosphate receptor 4)
- S1PR5 (sphingosine-1-phosphate receptor 5)
- SPHK2 (sphingosine kinase 2)

GO term: bioactive lipid receptor activity
Combining with a bioactive lipid and transmitting the signal across the membrane by activating an associated G-protein; promotes the exchange of GDP for GTP on the alpha subunit of a heterotrimeric G-protein complex. A bioactive lipid is a lipid for which changes in lipid levels result in functional consequences in a variety of cellular processes.
Identifier: GO:0045125
Parent terms: is a G protein-coupled receptor activity
Child terms with annotated genes: sphingosine-1-phosphate receptor activity (7); lysophosphatidic acid receptor activity (3)
